head and neck cancer
Homo sapiens, Harmonizome dataset GWASdb SNP-Disease Associations

An organ system cancer that arises in the head or neck region. This region includes the nasal cavity, sinuses, lips, mouth, salivary glands, throat, or larynx. (Human Disease Ontology, DOID_11934)

Link: http://jjwanglab.org/gwasdb/gwasdb2/gwasdb2/go_trait/DOID:11934
Set type: disease
Association: gene-disease associations by manual GWAS curation
Measurement: genetic association by data aggregation from genome-wide association and other genetic association studies

Genes (308):
NBAS, PDE3A, IFNLR1, CACNA2D3, PCDH9, LPP, RARS1, CALCR, MALRD1, SLC51A, LILRB4, ARHGAP35, CLPB, DTNB, ZFAND4, CNTNAP2, PDE1A, SMAD6, AKAP13, ZC3HAV1, KLHL32, APP, CPS1, PTPRJ, TRAPPC9,
TRMT2A, IL7R, GALNT10, HSP90AA6P, PALS1, FRMD5, LOC339975, METTL2A, SPINT1, SUPT3H, CHN2, GPR149, BSG, DERA, AIG1, SPMIP2, EGFR, MDGA2, MAGI1, GALNT1, SHLD1, ARFGEF1, RYR2, MAP2, SLC26A3,
MCTP1, CADM1, PLK3, RNF144B, DNAH6, CASZ1, ITPR1, GARIN2, CDK8, UBASH3B, ABCC6, CHD9, NRXN3, TPK1, ADAMTSL3, PXDNL, ELMO1, CHST11, ANKFN1, ZNF385D, ERBB4, BMPR1B, CYP2C8, SMAD3, MAP4K4,
USH2A, SUSD5, SLC6A3, COL25A1, PRICKLE1, CDH13, NOL8, KIAA1671, CELSR1, USP45, CAPSL, PAX2, P3H2, DSE, SLX9, CSMD1, TOGARAM1, NRG3, AOX2P, RPS6KA2, ALPK3, LHPP, GRIN2B, FGF12, DEUP1,
PTPRD, KCNJ3, SDHAF3, LPA, VIT, RHD, CLCN6, ITGAM, KCNIP1, SECTM1, TMEM248, ZBTB7C, MYLK, ZNF652, SCFD2, CENPP, ZNF407, EIF2B3, KCNQ1, FMN2, MEMO1, DCLK1, LINC00540, SOX5, ARMC8,
FRMD4A, AGBL1, SPAG16, RBFOX1, ADGRA3, CLSTN2, EIF2S1, TAFA5, PELI2, CCSER1, CAMTA1, CACNA1C, CFAP43, NEGR1, DENND4B, PTPRS, PTPRK, PTCH2, ESRRG, COL13A1, TFEC, ASS1, EIF3E, SEZ6L, LDB2,
C6orf89, NGEF, SRD5A3, FBLN1, TMEM87A, TSPAN15, BRD1, HDAC4, PTPRM, TNIK, NMRAL2P, MICAL3, SLC8A1, TBC1D22A, MTUS2, AP1S3, CLASP2, ARHGEF3, KIAA1217, LIMCH1, PRR16, MLPH, GBA3, KIF13B, DOP1A,
MACROD1, OSBPL5, RERG, GATAD2B, MIS18BP1, ZFPM2, RGS7, ECM2, SLC39A1, PLPP3, LNX1, AKNAD1, UMODL1, PCDH15, SERPINB11, SORCS1, LOC339862, CADM2, GARIN1B, SCHIP1, HS3ST4, ABCC11, NAV2, PRKCB, WDR72,
PRKG1, DMPK, PLD5, ANKS1B, WHRN, MRPL47, KCNB1, TMEM132D, ATP6V1E1, SBF2, ASPA, ELOVL6, GLIS3, MAD1L1, UBE2W, NTM, LAMA2, LUZP2, LOC728755, ASTN2, IQCJ, SMAD7, ST8SIA6, SEMA5A, SLC24A3,
TMEM183A, SPIDR, SCLT1, SEZ6, GALNT13, CDH4, MYO3B, GRM7, ERN2, LINC00687, FAT4, RANBP1, RAD21, CSPP1, MAN2B2, CLOCK, CTIF, THADA, LRP5L, ARHGAP15, CNTN5, SRGAP1, ENTREP2, CFAP299, TOX,
NKAIN3, PARD3B, PELP1, NUP160, LINC01621, GALNTL6, CCDC174, ERC2, PADI3, CLIC5, TMEM165, MACROD2, SPTBN1, TRMT9B, MICOS10-NBL1, SNAP25, FAM163A, ABCC5, SGK1, SCUBE1, ITGB2, FGF6, CFAP61, CD38, SAMD3,
FAM111B, NXPH1, LINC00578, FRMD6, RELN, PDZRN3, OSBPL1A, LYN, KIF16B, SCN3A, SEMA3E, SLC9A9, DAB1, SNCA, ATXN1, KMO, IRAK3, SGCD, SLIT1, DCAF4, PDCL2, CHD2, IKBIP, APAF1, ABCA8,
ZFYVE1, SLC2A5, TCF3, CACHD1, CPM, NBEA, RBFOX3, RGS5
